Compound: bisindolylmaleimide i
Species: Homo sapiens
Database: DSigDB
Evidence: Therapeutic Target Database

Inhibitor (20):
- AKT1 (AKT serine/threonine kinase 1)
- AKT2 (AKT serine/threonine kinase 2)
- AKT3 (AKT serine/threonine kinase 3)
- CCNB1 (cyclin B1)
- CDK1 (cyclin dependent kinase 1)
- CHEK1 (checkpoint kinase 1)
- GSK3B (glycogen synthase kinase 3 beta)
- LCK (LCK proto-oncogene, Src family tyrosine kinase)
- MAPK1 (mitogen-activated protein kinase 1)
- MAPK11 (mitogen-activated protein kinase 11)
- MAPK12 (mitogen-activated protein kinase 12)
- MAPK14 (mitogen-activated protein kinase 14)
- MAPK8 (mitogen-activated protein kinase 8)
- PDPK1 (3-phosphoinositide dependent protein kinase 1)
- PRKCD (protein kinase C delta)
- PRKCE (protein kinase C epsilon)
- PRKCG (protein kinase C gamma)
- PRKCZ (protein kinase C zeta)
- ROCK1 (Rho associated coiled-coil containing protein kinase 1)
- SGK1 (serum/glucocorticoid regulated kinase 1)
